Organism: Saccharomyces cerevisiae S288C
Source: Alliance of Genome Resources disease annotations
Evidence codes: IEA electronic annotation

Associated genes (1):
- ALG7 (UDP-N-acetylglucosamine--dolichyl-phosphate N-acetylglucosaminephosphotransferase): implicated via orthology, IEA based on DPAGT1 (Hsa)

Disease: congenital myasthenic syndrome 13
A congenital myasthenic syndrome characterized by autosomal recessive inheritance of proximal muscle weakness, decremental response to repeated nerve stimulation in EMG studies, and favorable response to acetylcholinesterase inhibitors that has material basis in compound heterozygous mutation in the DPAGT1 gene on chromosome 11q23.
Identifier: DOID:0110676
Synonyms: CMS13; CMSTA2; congenital myasthenic syndrome 13 with tubular aggregates; congenital myasthenic syndrome with tubular aggregates 2
Parent terms: is a autosomal recessive disease; is a congenital myasthenic syndrome
